abnormal myelin sheath morphology
Mus musculus, Mouse Genome Informatics, Mammalian Phenotype annotations of single-gene genotypes

any structural anomaly of the insulating envelope that surrounds nerve fibers or axons

Identifier: MP:0003871
Parent terms: is a abnormal axon morphology
Child terms with annotated genes: increased myelin sheath thickness (6); decreased myelin sheath thickness (17); tomacula (5); abnormal myelin sheath amount (1)

Genes whose perturbation gives this phenotype (52):
- Abca2 (ATP-binding cassette, sub-family A member 2): Abca2<tm1Kdt>/Abca2<tm1Kdt> PMID:17060448
- Afg3l2 (AFG3-like AAA ATPase 2): Afg3l2<par>/Afg3l2<par> PMID:2917690
- Apoe (apolipoprotein E): Apoe<tm1Unc>/Apoe<tm1Unc> PMID:9743578
- Atl1 (atlastin GTPase 1): Atl1<tm1.2Cbla>/Atl1<tm1.2Cbla> PMID:35348668
- Bace1 (beta-site APP cleaving enzyme 1): Bace1<tm1Pcw>/Bace1<tm1Pcw> PMID:17099708
- Canx (calnexin): Canx<Gt(KST286)Byg>/Canx<Gt(KST286)Byg> PMID:20400506
- Ccr10 (C-C motif chemokine receptor 10): Ccr10/Cntnap1<tm1Bhat>/Ccr10/Cntnap1<tm1Bhat> PMID:11395000
- Cd86 (CD86 antigen): Cd86<tm1Shr>/Cd86<tm1Shr> PMID:11535635
- Cers2 (ceramide synthase 2): Cers2<Gt(S16-4B1)Sor>/Cers2<Gt(S16-4B1)Sor> PMID:19801672
- Cfap276 (cilia and flagella associated protein 276): Cfap276<em1Fuxi>/Cfap276<em1Fuxi> PMID:31199454; Cfap276<em1Fuxi>/Cfap276<+> PMID:31199454; Cfap276<em2.1Fuxi>/Cfap276<+> PMID:32592472
- Clcn2 (chloride channel, voltage-sensitive 2): Clcn2<tm1Tjj>/Clcn2<tm1Tjj> PMID:17567819
- Cldn11 (claudin 11): Cldn11<tm1Ral>/Cldn11<tm1Ral> PMID:10612400
- Cntf (ciliary neurotrophic factor): Cntf<tm1Mpin>/Cntf<tm1Mpin> PMID:12042814
- Cntnap1 (contactin associated protein-like 1): Ccr10/Cntnap1<tm1Bhat>/Ccr10/Cntnap1<tm1Bhat> PMID:11395000; Cntnap1<tm1Bhat>/Cntnap1<tm1Bhat> PMID:16551741
- Dhtkd1 (dehydrogenase E1 and transketolase domain containing 1): Dhtkd1<tm1Zgwg>/Dhtkd1<tm1Zgwg> PMID:29661920
- Dst (dystonin): Dst<Tg4>/Dst<Tg4> PMID:9570777; Dst<dt-27J>/Dst<dt-27J> PMID:9570777; Dst<tm1Efu>/Dst<tm1Efu> PMID:7736575
- Erbin (Erbb2 interacting protein): Erbin<tm1Line>/Erbin<tm1Line> PMID:19458253; Erbin<Gt(BGA258)Byg>/Erbin<Gt(BGA258)Byg> PMID:19458253
- Fa2h (fatty acid 2-hydroxylase): Fa2h<tm1Meck>/Fa2h<tm1Meck> PMID:18815260; Fa2h<tm1.1Hama>/Fa2h<tm1.1Hama> PMID:21491498
- Fgd4 (FYVE, RhoGEF and PH domain containing 4): Fgd4<tm1.1Ics>/Fgd4<tm1.1Ics> PMID:23171661
- Fig4 (FIG4 phosphoinositide 5-phosphatase): Fig4<plt1>/Fig4<plt1> PMID:21655088
- Gabbr1 (gamma-aminobutyric acid type B receptor subunit 1): Gabbr1<tm1Bet>/Gabbr1<tm1Bet> PMID:18206390
- Galc (galactosylceramidase): Galc<twi>/Galc<twi> PMID:7417782
- Gan (giant axonal neuropathy): Gan<tm1Yany>/Gan<tm1Yany> PMID:16565160
- Gjb1 (gap junction protein, beta 1): Gjb1<tm1Kwi>/Gjb1<tm1Kwi> PMID:9700485; Gjb1<tm1Kwi>/Y PMID:9700485; Gjb1<tm1Kwi>/Gjb1<+> PMID:9700485
- Gpm6b (glycoprotein m6b): Gpm6b<tm1Kan>/Gpm6b<tm1Kan> PMID:23322581; Gpm6b<tm1Kan>/Y PMID:23322581
- Hepacam (hepatocyte cell adhesion molecule): Hepacam<tm1.2Tjj>/Hepacam<tm1.2Tjj> PMID:24647135; Hepacam<tm1.1Tjj>/Hepacam<tm1.1Tjj> PMID:24647135; Hepacam<tm1.1Tjj>/Hepacam<+> PMID:24647135
- Hgs (HGF-regulated tyrosine kinase substrate): Hgs<tn>/Hgs<tn> PMID:6024256
- Hspg2 (perlecan (heparan sulfate proteoglycan 2)): Hspg2<tm1Soni>/Hspg2<tm1Soni> PMID:22449950
- L2hgdh (L-2-hydroxyglutarate dehydrogenase): L2hgdh<Gt(DC0625)Wtsi>/L2hgdh<Gt(DC0625)Wtsi> PMID:25763823
- Lama4 (laminin, alpha 4): Lama4<tm1Ktry>/Lama4<tm1Ktry> PMID:15814800
- Lepr (leptin receptor): Lepr<db>/Lepr<db> PMID:6991317
- Lgi4 (leucine-rich repeat LGI family, member 4): Lgi4<clp>/Lgi4<clp> PMID:1652607
- Lpin1 (lipin 1): Lpin1<fld>/Lpin1<fld> PMID:2050689; Lpin1<20884>/Lpin1<20884> PMID:19793967; Lpin1<20884>/Lpin1<fld> PMID:19793967
- Mag (myelin-associated glycoprotein): Mag<tm1Mtg>/Mag<tm1Mtg> PMID:7519026
- Mbp (myelin basic protein): Mbp<shi>/Mbp<shi> PMID:9010205; Mbp<shi-J>/Mbp<shi-J>; Mbp<shi>/Mbp<shi> PMID:24849898
- Mlc1 (megalencephalic leukoencephalopathy with subcortical cysts 1 homolog (human)): Mlc1<tm1.2Nune>/Mlc1<tm1.2Nune> PMID:24647135; Mlc1<tm1(tetO)Kftnk>/Mlc1<tm1(tetO)Kftnk> PMID:27748972; Mlc1<tm1.1Vdk>/Mlc1<tm1.1Vdk> PMID:25382142
- Mpz (myelin protein zero): Mpz<tm1Msch>/Mpz<+> PMID:10632602; Mpz<tm3.1Wra>/Mpz<tm3.1Wra> PMID:22689911; Mpz<tm3.1Wra>/Mpz<+> PMID:22689911
- Nefm (neurofilament, medium polypeptide): Nefm<tm1Milg>/Nefm<tm1Milg> PMID:22553027
- Nfe2l2 (nuclear factor, erythroid derived 2, like 2): Nfe2l2<tm1Ywk>/Nfe2l2<tm1Ywk> PMID:17525273
- Nrdc (nardilysin convertase): Nrdc<tm1Eiin>/Nrdc<tm1Eiin> PMID:19935654; Nrdc<tm1Eiin>/Nrdc<+> PMID:19935654
- Pla2g6 (phospholipase A2, group VI): Pla2g6<tm1Tsu>/Pla2g6<tm1Tsu> PMID:21813701
- Plp1 (proteolipid protein (myelin) 1): Plp1<tm1Wst>/Plp1<tm1Wst> PMID:11746780; Plp1<tm3Wst>/Plp1<tm3Wst> PMID:11746780; Plp1<tm1Kan>/Y PMID:9010205; 6 more
- Pmp22 (peripheral myelin protein 22): Pmp22<tm1Lnot>/Pmp22<tm1Lnot> PMID:16436605; Pmp22<tm1Lnot>/Pmp22<+> PMID:16436605; Pmp22<tm1Ueli>/Pmp22<tm1Ueli> PMID:7581450; 1 more
- Psap (prosaposin): Psap<tm2Suz>/Psap<tm2Suz> PMID:11726558
- Qki (quaking, KH domain containing RNA binding): Qki<qk-2J>/Qki<qk-2J>
- Sbf2 (SET binding factor 2): Sbf2<Gt(RRF511)Byg>/Sbf2<Gt(RRF511)Byg> PMID:18349142; Sbf2<Gt(XH212)Byg>/Sbf2<Gt(XH212)Byg> PMID:17855448
- Scyl1 (SCY1-like 1 (S. cerevisiae)): Scyl1<mdf>/Scyl1<mdf> PMID:17571074
- skp: skp/skp
- Slc12a6 (solute carrier family 12, member 6): Slc12a6<tm1Dlp>/Slc12a6<tm1Dlp> PMID:12368912
- Slc17a5 (solute carrier family 17 (anion/sugar transporter), member 5): Slc17a5<tm1Lex>/Slc17a5<tm1Lex> PMID:20007460
- Tlr4 (toll-like receptor 4): Tlr4<Lps-d>/Tlr4<Lps-d> PMID:17403033
- Zfp24 (zinc finger protein 24): Zfp24<hmcns>/Zfp24<hmcns> PMID:20080941; Zfp24<hmcns>/Zfp24<tm1.2Pop> PMID:20080941; Zfp24<tm1.2Pop>/Zfp24<tm1.2Pop> PMID:20080941

Further genes annotated to more specific terms (17):
Bcas1, Cnp, Cyth1, Dnm2, Gt(ROSA)26Sor, Hmbs, Htt, Kel, Mme, mt-Nd6, Ndrg1, Ppm1l, Pycr2, Septin8, Sh3tc2, Tubb4a, Xk
